# PMC4608010-srep15184-s3.xls-Yes 10Dpi Vs rest-PROBE YES1

Organism: Homo sapiens
Source: Enrichr library Rummagene kinases
Set type: gene sets mined from supplementary tables of open-access papers
Resource: https://rummagene.com/

Genes (89):
THSD4 GCN1 SQLE BCKDHB SELENOP TSC22D1 RABIF MYO18A NUDCD3 FUCA1 G0S2 IL7R KPNB1 PRUNE1 QSER1 KLF7 OGFOD3 VPS37B NEDD9 CAPN6 LSS LRRC8B TNC THAP11 SMIM14
LRRC47 MYO10 PSME3IP1 TGFBI NES FHOD1 TIGAR AMFR SHANK2 LDB2 COQ9 ATMIN AKAP1 CCDC69 TOX2 GSAP CCDC25 PDE4B LMCD1 SENP6 COIL LRRC23 FICD FAM20C KHDRBS3
UIMC1 CHML FOXG1 ANKLE2 ANAPC5 KAT6A WDHD1 SLC33A1 ANKRD6 XPO7 MAST4 LZTFL1 BHLHE40 ST3GAL6 DDX41 CALB2 VAMP4 METTL13 LARP4B RADX MFHAS1 DST ZMYND12 IGFBP7 TPK1
RABEP1 TSR1 ABL1 CDC42EP3 PTK7 ENPP1 CDC5L KLHL20 DNAJC12 CYFIP2 SSBP2 LAMC2 PHIP FBXO2

Study: PMC4608010
